Gene set: PMC4580625-pone.0138726.s006.xlsx-Immune Molecular modules-SMAD3 Mod SMAD3
Species: Homo sapiens
Database: Enrichr library Rummagene transcription factors
Study: PMC4580625
Set type: gene sets mined from supplementary tables of open-access papers
Resource: https://rummagene.com/

Genes (98):
ADARB1, AGPAT5, AIDA, AKAP11, AMER1, APPL1, ARID5B, BACH2, BARD1, BICD1, BIRC3, CAMK2D, CCDC6, CFAP418, CHD1L, CHML, CNTRL, CYP2U1, DCK, DDI2, DDR1, DISP1, DLGAP3, DMXL1, DNAJC10,
EFCAB3, EIF2AK3, FAABTP, FARP2, GGA2, GNB5, HEATR6, HYCC1, INO80, IQCB1, ITPR1, KBTBD8, KDM2B, KDM4C, KIF20B, LIMD1, MALT1, MAP3K9, METTL8, MGAT5, NEK8, NFATC1, NFX1, NOC3L, NUP88,
PAIP2B, PFKL, PHLPP2, PHTF2, PIK3C2B, PNPLA7, PPFIBP1, PSD3, QRSL1, QSOX2, RAB30, RABEP1, RFX5, RHBDD1, RPAIN, RTN4IP1, SAV1, SCMH1, SEL1L3, SETDB2, SIMC1, SIPA1L3, SLC37A1, SMAD3, SMC6,
SNX25, SNX29, SNX29P2, SREBF2, ST6GAL1, STRBP, TCF3, TIMELESS, TMEM134, TMEM38B, TPD52, TRAF5, UBE2O, USP12, USP45, WDR11, ZBTB10, ZBTB24, ZMIZ2, ZNF318, ZNF395, ZXDA, ZXDB
